postsynaptic density, intracellular component
Bos taurus, Gene Ontology annotations

A network of proteins adjacent to the postsynaptic membrane forming an electron dense disc. Its major components include neurotransmitter receptors and the proteins that spatially and functionally organize neurotransmitter receptors in the adjacent membrane, such as anchoring and scaffolding molecules, signaling enzymes and cytoskeletal components.

Identifier: GO:0099092
Parent terms: is a postsynaptic specialization, intracellular component; part of postsynaptic density
Aspect: cellular component
Evidence codes: IBA biological aspect of ancestor; IEA electronic annotation

Genes annotated directly (4):
- FABP5 (fatty acid binding protein 5): is active in, IEA
- PRR7 (proline rich 7, synaptic): is active in, IBA
- PSD (pleckstrin and Sec7 domain containing): located in, IEA
- PTK2B (protein tyrosine kinase 2 beta): is active in, IEA
